autosomal recessive spinocerebellar ataxia 17
Rattus norvegicus, Rat Genome Database disease ontology annotations

An autosomal recessive cerebellar ataxia that has material basis in homozygous mutation in the CWF19L1 gene on chromosome 10q24.

Identifier: DOID:0080064
Synonyms: CWF19L1-RELATED CONDITION; SCAR17
Parent terms: is a autosomal recessive cerebellar ataxia
Evidence codes: ISO sequence orthology

Genes annotated directly (1):
- Cwf19l1 (CWF19 like cell cycle control factor 1): ISO from OMIM; ISO from ClinVar PMID:25361784
